creatine biosynthetic process
Mus musculus, Gene Ontology annotations

The chemical reactions and pathways resulting in the formation of creatine, N-[amino(imino)methyl]-N-methylglycine. Creatine is formed by a process beginning with amidino group transfer from L-arginine to glycine to form guanidinoacetate, followed by methyl group transfer from S-adenosyl-L-methionine to guanidinoacetate; it is then is phosphorylated to form a pool that stores high energy phosphate for the replenishment of ATP during periods of high, or fluctuating energy demand. In animals, most creatine is transported to and used in muscle.

Identifier: GO:0006601
Synonyms: creatine anabolism; creatine biosynthesis; creatine formation; creatine synthesis
Parent terms: is a creatine metabolic process; is a modified amino acid biosynthetic process; is a monocarboxylic acid biosynthetic process
Aspect: biological process
Evidence codes: IBA biological aspect of ancestor; IEA electronic annotation; IMP mutant phenotype; ISO sequence orthology

Genes annotated directly (2):
- Gatm (glycine amidinotransferase (L-arginine:glycine amidinotransferase)): acts upstream of or within, ISO | involved in, IBA; IEA
- Gamt (guanidinoacetate methyltransferase): acts upstream of or within, IMP PMID:15028668 | involved in, IBA; IEA; ISO
